retinitis pigmentosa 38
Homo sapiens, Alliance of Genome Resources disease annotations

A retinitis pigmentosa that has material basis in mutation in the MERTK gene on chromosome 2q13.

Identifier: DOID:0110367
Synonyms: progressive retinal atrophy, MERTK-related; ROD-CONE DYSTROPHY, CHILDHOOD-ONSET; RP38
Parent terms: is a autosomal recessive disease; is a retinitis pigmentosa
Evidence codes: IAGP association of genotype and phenotype

Associated genes (1):
- MERTK (MER proto-oncogene, tyrosine kinase): implicated, IAGP
